# ELF1_MCF-7_hg19_1 (part 2 of 3)

Organism: Homo sapiens
Source: Harmonizome dataset ENCODE Transcription Factor Binding Site Profiles
Set type: transcription factor binding site profile
Association: gene-transcription factor binding site profile associations by binding of transcription factor near transcription start site of gene in cell line
Measurement: transcription factor DNA-binding by ChIP-seq

Genes, continued:
BOD1, RNH1, GDAP2, RPL18A, PATJ, UBE2D3, TNRC18, BTRC, TBC1D2, RRP36, ZNF584, PCBD1, ALDH1A3, TOMM34, MARCHF8, SUPT4H1, KCTD15, YBX3, LAS1L, GSTZ1, APIP, ACD, SNORD45A, ZNF17, MIR484,
AKR1A1, SNORA7A, ZBTB41, APBB2, C7orf57, JAKMIP2, USP5, ARK2N, CSTB, TGFB1, C8orf44, ZBTB40, TTF1, RBM19, C9orf85, ERLEC1, TNS2, NDUFB10, TP53I3, NMI, INTS3, HOOK2, SLC25A40, LMBR1L, ZNF595,
ACTMAP, GHDC, MTX2, IFI30, ISG20L2, FEN1, CORO1B, DRAM1, IQGAP1, TMEM185B, CLCN6, ZNF585B, APMAP, GTF3C4, TP53RK, LXN, IGBP1, RBM39, CDC42, SEC23B, HOXC5, FFAR2, ITLN1, PARP1, CIAO2B,
HYI, TASOR, LOC100506804, TMTC2, TDP1, C1orf74, BZW1, SPAG7, ZBED11, LSM14B, HELB, GAN, THYN1, C22orf23, EIF1AD, CIB3, GLCCI1, PMPCA, PICK1, RIT1, SLC68A1, MIR3687-1, PROSER1, CNOT11, CHAMP1,
SRSF7, TRAPPC6B, SERPINB8, BTD, FAM76B, SLC35A5, COQ9, DCP1A, SPR, ANXA11, RPS6KL1, ZFP41, ZKSCAN2, RWDD2A, TMEM126B, ZNF599, MAP3K20, SELENOW, GUSBP11, MZF1, RPAP3, SRP68, MRPS7, PGAP2, ZNF184,
PSMB7, STAG3L4, ARHGAP5-AS1, FBXO8, DOC2GP, MSANTD4, SLX4IP, IWS1, EME2, TRABD, TRAPPC3, METTL15, ABCD1, LOC728739, NSMCE1, ETV1, NDUFA2, ZNF790, CCT5, MSRB2, CHKB, MIF, LENG1, RAB1B, STAMBPL1,
USP16, CAPN1, TBCK, LPP-AS2, NOD1, CLCC1, UCP2, UPF1, IL11RA, RDH14, PPIG, RBM6, ABHD10, TDRD5, RACGAP1, CSNK1D, RAD21, ZNF586, ZNF776, WWC2-AS2, NMT1, RPS12, LEPR, VMP1, TRIM44,
TAF3, MAP3K3, ATE1, H2AC21, EIF2A, BRINP2, TCF12, BLCAP, CD63, ZNF746, TRRAP, CAGE1, PHLDB3, WBP11, MIR4658, EPHA2, TTC27, DNAJB9, PDE8A, ZFP36L1, OXA1L, COQ10B, RETREG3, ADA, RAB17,
ZNF614, UNK, PLOD2, ZDHHC5, ENTREP2, ABCA3, SYT11, ARC, MIR3652, EXOC4, NPL, HCFC1, PDZD11, PHIP, MED12L, SGMS1, GPR108, NSA2, GAS2L3, ISCA2, POLRMT, BMS1P4, DPP9, CDC37, PREB,
TMED10, DYNC2LI1, ZNF234, RB1, HPS3, DDX21, STXBP5, SHOC2, UBE2G2, PEX10, DCTPP1, FBXO33, NAPB, UPF2, DNAAF10, MSRB1, CTNNA1, PDCD10, AHCYL2, CPPED1, GOLM2, CTR9, BCL9L, RTN2, LCORL,
ARHGDIA, EEF1A1, SELL, KCTD9, WAPL, ATG2A, KHDC4, SZRD1, NUP50, HAUS4, SOCS5, ABTB3, AGO3, COG4, PKM, PSMA5, ING2, TTC31, GCDH, MIR1908, VPS4B, TFF3, PAPSS1, RNFT2, USF1,
DLST, SHF, PARVA, RAD9A, TIGD6, ZFP91-CNTF, OSMR, ZNF273, NKAP, KBTBD4, MED26, RAB3GAP1, CASP4, FNDC3B, SDCCAG8, STEAP4, TRMT1, STAM2, REXO4, DDX10, FAH, ARID3A, JKAMP, TRMT61B, THSD1P1,
PCGF1, MAP3K6, SEMA4C, NPLOC4, KLHL27, MASTL, SLC17A5, ARHGEF18, GSTM4, STX7, YBX1, PTS, MAP1LC3B, BET1L, CCT6B, RCN2, ACTN3, EFNA4, KITLG, ZNF467, STKLD1, IFNGR1, BIRC7, EXD3, ZSWIM6,
WWP1, TFRC, GNA14, RASSF3, ZNF653, EIF2S1, NUDT8, SS18L2, ARAF, SRRT, CCDC157, LOC284632, TAOK3, MRPS22, POGK, STMP1, UAP1L1, GMEB2, NOTCH1, CENPF, PCNX4, PRKCD, AGK, PRDX6, PTRH1,
CAMTA2, TMEM161A, GRHL2, TGOLN2, ZNF692, YWHAB, PRRG2, SKIL, CDCA2, MAZ, CCNA2, H4C2, FOXO3, ABHD18, SQLE, FBXO11, DHX8, GLTP, ELP6, CYP51A1, DCTN5, PARK7, PLD3, PRPSAP1, ADRB1,
RFX3, UBR1, CFAP69, SPRING1, UCHL5, TTI1, CHST14, DLD, SRF, TSPYL4, SREK1, FKBP2, ATP5MC3, SMIM12, TDRD3, CAMKMT, DTNBP1, MRFAP1L1, RPUSD3, XIAP, PSMA4, CHMP4A, ADSS1, PGAM5, TACSTD2,
PIN1, RWDD1, ARV1, TIGAR, SURF4, SRSF10, SLC9D1, GOLGA8B, RPL41, RRP15, SPHK1, UQCRFS1, BBLN, JAGN1, KLHL25, SLC25A14, HNRNPUL2-BSCL2, SSH2, ZNF43, IQCE, ATMIN, CERS5, TMEM68, MCTS1, DIABLO,
CLASP2, GLOD5, MINDY1, MAN2C1, UCHL3, RAD51D, ELAVL1, GGA3, WBP1, NUP205, RAD21-AS1, INSM2, MAPK1IP1L, ABHD13, MLF2, ANKHD1-EIF4EBP3, CLCN2, LATS1, MIR210, ADNP, TRIM37, ACSS2, NAP1L1, ARFIP2, DISP1,
NGDN, DDX42, FLJ21408, NDUFB9, GIT2, SLC25A39, FBXO15, RBM12, COG7, SFR1, PRKRA, SNHG5, DUSP10, GATA3, CYB5B, ZNF321P, KIAA1191, SMARCD1, SNORA67, VSIG10, SPIDR, NPHP3-AS1, NUP153, DPCD, SORBS1,
CBX4, PIWIL3, EED, NDUFA5, OCIAD2, NNT, C2CD3, MIR3197, CILK1, EMC7, DKC1, TMEM214, PAIP2, MFAP3L, DAD1, TRIM59, EIF3K, ZNF548, OBI1, PABPC1, NDUFAF4, SUFU, SLC25A3, SNHG10, PSMG4,
B4GALT4, TGIF2, AP1B1, NAPG, ZNF337, C16orf46, MARCHF7, RLIG1, SACM1L, SIGMAR1, TBL1X, TOMM20, TSR3, CAB39, HSPH1, C1orf35, PRRC1, TMEM203, FEM1A, GPD2, ZNF500, RBM12B-AS1, ARMC5, MIR1915HG, RNF34,
ZPBP, TFIP11, MMP16, FCHO2, GRN, TTC32, FDXACB1, ATIC, CTDSPL2, NBEAL1, CHMP1B, RNF181, NUDT22, ANKRD27, TMEM184C, ISY1-RAB43, TMEM167B, STXBP2, ATPSCKMT, SH3GL1, UBE2Q1, CTSC, RPL32P3, GRWD1, MIR4738,
DXO, KPNA4, TMEM242, OSGIN1, RRN3, DDIT3, BRPF1, CCDC102B, ROGDI, REX1BD, SLC39A6, DENND5B, TMEM134, ATP6V0D1, EIF2B3, PET117, ZNF146, HADHB, WEE1, MAP2K1, SERTAD3, ZNF250, NPM1, RSRC2, RASSF7,
FCSK, SLX4, RALB, CWC22, UHRF2, RPL31, NOA1, PPFIBP2, PAF1, COA5, BAG4, ZNF12, GTF2H1, C19orf25, ENO3, MROH6, CNOT1, BORCS6, NAA40, MNAT1, LRRC24, RPS6, ZNF140, ZFPM1, SCAMP2,
CALM2, KIF24, CDK5, SNX4, SLC17A9, ATN1, METTL13, MCFD2, WDR12, H2BC5, RAB14, SMYD2, KSR2, LOC100133091, DDX24, TEFM, TMCO4, LOC729609, TBK1, ZNF44, SLC25A20, LOC100288181, DDX49, SETMAR, RSPH1,
COG6, N4BP2L2, INPP5K, CHLSN, ZFYVE21, ADAM10, EPC1, E2F4, RPS15A, BAHD1, PPP1R42, PGK1, VEZT, ETS2, AFG3L1P, RECQL, INTS11, TMOD2, CKS2, VPS37C, LOC100289561, PPFIBP1, COPS2, COPS7B, PKNOX1,
FBXL19-AS1, SVOP, CAAP1, TCF25, GARIN5A, RNASEL, LOC100288748, RUSF1, NSUN4, KIF11, GSPT1, NDUFV1, ZSCAN32, ZNF302, ZMPSTE24, MAN1B1, IP6K2, PSMD5, ALDH6A1, COMMD2, PCBP1, XPC, URB1, CRELD1, CCDC83,
FITM2, KLHL2, UFC1, UBE2Q2, S100A10, STAT5B, EXOC6B, EFCAB14, LAMTOR5, TSLIG3C, CRBN, TUT7, AACS, ITGB2, DYNLRB2, NDUFB7, IFT56, PUM3, GTF2E1, KDSR, TRERF1, ZNF816-ZNF321P, LCMT1, SGO1, SSR3,
MACIR, DNM2, ALG2, ALG5, MIR3610, THG1L, UBE2F, OCEL1, BBS4, SAP130, SPTY2D1, NTMT1, ZNF205, RAP2A, TMX2, DNAJC3, SMARCA2, PHF23, GTPBP8, SERGEF, MRRF, UFM1, DAZAP2, MRPS15, PSCA,
GSAP, SF1, PLAG1, ZC3H6, NAMPT, SBDSP1, RPS10P7, SRSF3, CCDC12, AP1AR, TMEM256-PLSCR3, CAPZA1, EXOSC5, SKA1, RNLS, TMEM106A, CTU2, TXNRD2, OXR1, UBXN1, MRPS12, COA1, MCM5, CLUH, CSDE1,
FAM32A, C10orf95, INTS8, RPGR, TTI2, RNASEH2A, MZT1, TCEANC, MICOS10, MINDY2, SIRT2, TDRKH, KICS2, PPP1R15A, CDK1, ATP5PB, KCNV1, SET, NMRAL1, PLEKHA8, ID1, PDPR, TMEM33, TMEM14B, NOLC1,
COX7A2, ZNF841, TPT1, RBL1, TIMM8A, SYS1, MAT2A, PES1, GANC, DLG1, KCNK1, CATSPERG, ITPRID2, WAC, MRPL32, ARMCX5, CLSTN1, RBM8A, GABARAP, COX19, DHRS1, MMADHC, ZNF836, LRRC8A, STK4,
TOM1L1, ATXN2L, SMIM7, CSRNP1, MED29, LSM5, CLBA1, BBS1, PPP1R7, ZMYND12, RAB8B, CCDC47, NPAT, ANXA4, FOSB, FBXW4, CCDC170, MOB1B, ARID4B, ACADSB, C15orf40, TRAPPC11, GSK3A, AP4B1, DCAF10,
H2AX, CAP1, INTS14, FBXO21, TCAIM, SLCO4C1, LOC440600, L3MBTL2, NSDHL, UBE2V2, MUC20, IRF2BP2, AKAP1, COPS9, NUP93, MKRN1, TPMT, GTF2E2, MIR4785, PHAX, ASH2L, HSBP1L1, ATP5PF, ST7L, SS18,
MOB1A, SDSL, GOLT1A, SLC25A45, FAM3C, CPEB2, SLC35E3, RBM42, SMC1A, EIF3G, RAB11FIP2, GNPTAB, PPOX, SLC15A4, TIMELESS, RNF185, CA2, CPSF4, FLJ37035, EIF3I, NDUFB6, NUP160, GBA1, LZTR1, NUDT2,
NOL10, C5orf34, SVIL, PRCC, ZSWIM7, ARL8B, EMC10, ACER3, XTBD1, TLCD5, UQCRH, GUCD1, SETD6, RNGTT, C1QTNF6, YAE1, RASSF4, ARRDC4, ULBP2, ZNF574, MED23, EIF2B5, GRIK5, HS1BP3, RARS2,
DNAJC11, POLR1G, FDX1, ANAPC16, DDX23, RIMOC1, HOMER1, HMBOX1, GFOD2, SKIC8, ZNF285, RPPH1, CFAP68, AKIRIN1, CHTF8, YY1AP1, HSPA1L, NDUFA9, MIR330, PDF, SLC44A3, PFKM, MTG2, EIF2AK4, ABL1,
HOXC6, RAD17, RAB2A, TPI1P2, BOD1L1, VPS41, MIR4429, DAZAP1, TRIP11, SETD3, PDE7A, DPM1, TMEM87A, ZBTB35, ZNF284, BUD31, TACO1, RPS8, MRPL41, GM2A, ZNF200, ABCF2, GTF2I, HMGN3, ARAP1,
EPPK1, PKD1, NPDC1, ZNF850, ZNF441, DSCC1, MRPL51, COA6, MRPS11, THAP10, SLC27A1, SLC33A2, NDUFAF1, WASHC5, PAK1IP1, GDF9, ZNF354A, H3P6, NSFL1C, PHKG2, TMEM209, ELOVL6, RFT1, WARS1, CHURC1,
GADD45B, GALNT12, STAT3, DSTYK, DDX1, ENDOV, MIR1224, AQR, CSKMT, BORCS8, ZNF226, OTOR, SETD7, GLA, RICTOR, UBB, KLHL32, GNB2, ANO6, MLLT11, FASN, SPTLC1, CPSF3, AGO1, ZNF326,
SNORD46, ANP32B, ZNHIT2, RIMKLA, TIMM17A, OLFM1, PLPP5, USP36, VCPIP1, DNAJC5, COPS3, ZGRF1, CDKN2AIP, ATP5F1D, RPS15, FZD6, PIK3R4, MST1P2, PPM1N, CUEDC1, BRCA1, CCDC62, RAD54L, RCBTB1, PNRC2,
UFSP2, NECAP2, CNOT6L, UBP1, ARCN1, ST3GAL1, MTOR, NFKB2, ZNF492, RNU11, HOMEZ, ELMO2, WFDC3, RNMT, TOGARAM1, PHB1, LDLR, CIT, USPL1, PANK2, TOP3A, RLF, STAU1, HPD, RABGEF1,
TUT1, SCARNA16, RPS3A, MINDY4, PPP2R2A, TAF11, USP7, KHSRP, P3H4, NIPSNAP3A, FAM86HP, CSRNP2, UBTF, HEXA, HCFC1R1, RNF4, MRPS28, DEF6, PKMYT1, PPP2CA, EIF1, RAB19, PTPA, ZMAT5, EMG1,
PTGR2, GCN1, KRIT1, RNF139, ANKRD50, MAGOHB, FAM174C, UGGT2, EPDR1, SLC25A5, RP2, UBC, SEMA3B, WDR93, ZC3H15, PSMC1, IFT52, RBM4, SYCE3, NUF2, DRC8, MIR4754, SF3A3, LOC100507501, MRPL43,
LRWD1, GAPVD1, RNF6, KDM8, RPN2, ECSIT, ARL1, MYO19, PRDX5, RAB21, ALG10, SDR39U1, PRMT7, ST14, HNRNPU, RPL34, CTDSP2, MRPL34, DMRTA1, LPCAT1, PTPN6, SIAH2, SAP30L, REXO1, ERICH1,
LIAT1, UIMC1, TMA7, TOP1, PTPN12, DNTTIP2, HEXA-AS1, MIR2861, PIGG, TBL3, SH3BP5L, HARS1, TMC5, DERA, FOXP4, PTBP3, ELL, C11orf68, SLX9, GLUD1, LACTB2, WWC2, LOC374443, MEIG1, PPIC,
GORAB, STC2, MAP3K9, RCBTB2, C11orf58, MAGOH, DDX20, SNRPA, HAUS7, LOC100268168, NDEL1, NDUFS5, PLXNB2, PPP4C, MOSPD2, TRIM33, BRCA2, RAB3IP, MCRS1, GPR150, PMS2P3, PSENEN, MTMR14, SRPRA, TOMM7,
PEAK1, USP28, PTPN11, CYCS, MPV17, NCAPH2, GLRX5, MARS1, TRANK1, ORMDL3, TCTN3, DENND2B, OVOL2, CCDC171, RABGAP1, CRH, TRPM4, NR4A3, ADGRE5, CEP162, SPIN2B, GNPAT, PDZD7, EMC4, ZHX2,
ZNF283, BIVM, PDLIM7, FANCG, MIR4707, LETM1, ZNF408, IARS1, HAUS5, SLC29A3, TRMT1L, GLS2, ABRACL, ZNF565, NUDT21, CCNE1, GSS, MEMO1, FAM50B, ERP29, ANO10, TSEN34, TRAF7, TTC19, PRORP,
MCOLN1, LIPA, TMEM250, ERVK13-1, MSL3B, YARS2, PMVK, MTRF1L, PPP2R5B, CFLAR, C3orf38, AP3S1, PAH, PLCG1, KCNJ11, GAK, USP31, PI4KA, GATAD2A, OAS1, PNPLA6, ZNF345, IDH3A, ATAD5, SLC31A1,
CCDC59, RPL8, PHF12, KRTCAP3, FIG4, ADAT2, ZNRF2P1, OTULIN, ZNF774, COX18, NDFIP2, LOC100507564, GCH1, IRX2-DT, PPP4R3A, ZNF451, PEX12, PATZ1, KAZALD1, LOC344967, CDK12, EIF4E, THOC1, PTDSS2, DCDC1,
KHNYN, KLF16, PLD1, SIX1, FAM168B, RPS27A, COPS5, SHLD2, RFX5, TRAPPC1, RNF213, RPL37A, RPL7, COPZ1, EEIG2, FBXL9P, DNAJA1, H2AC20, CLN8, MESD, KHDC1, ARPC3, MIX23, VCPKMT, SELENOK,
FAM229B, FBXO9, SMG1, ERI1, LYRM2, TRIM9, SLC25A23, CARD8-AS1, PRELID3B, CISD1, BROX, EFTUD2, DHRS12, AKR1E2, GLG1, ATP5MF-PTCD1, IFNAR1, CLHC1, MED19, GARRE1, ZNF726, DOCK4, USP20, LINC01547, LUZP6,
CASP9, TRAM1, GALNT10, LTO1, PROM2, NSMAF, MMS19, YLPM1, KIN, PMS2P1, INO80B, KMT5B, RBM45, HSPBAP1, FLJ13224, STK35, MYG1, SDC1, F2, PLA2G4F, TBC1D15, COX17, IMPDH2, MRPL27, ALKBH6,
FMNL3, TGS1, ARL6IP6, HNRNPDL, AGBL2, SPRYD3, PHACTR4, PRKD2, SRSF4, UGDH, ZNF517, SPG11, SNORD77, GLRX3, TRAPPC9, ZC3H8, GTSE1-DT, KDM3A, EXOSC9, MIR423, BLOC1S1-RDH5, PSMB5, MATN3, HHAT, SEC61B,
ESRP1, ZNF22, GPR155, PGBD4, NIPA1, UGP2, UBLCP1, PKIB, ATP5F1A, PPHLN1, GOLGA5, MIA2, POLR3K, SLC9B1, ARHGEF11, CDK20, ZNF687, TBC1D30, RSBN1, RPS23, WDR20, CUL7, RAB22A, WSCD2, USP9X,
RUVBL2, RNF44, CFAP36, FBP1, TUBB4B, MICOS10-NBL1, GSE1, THBS1, CBX3, PHF19, MIR4784, NSD2, FARS2, TMEM115, PTPN1, GOLPH3L, WTAP, RAPGEF6, CHUK, SAE1, KHDRBS1, LOC100287015, SNORD48, LOC100379224, LOC256880,
MYBL1, DECR1, DUS2, FAM217B, ACP1, VPS18, ZNF787, SYS1-DBNDD2, ZCRB1, PRPF4, SF3B2, LONRF1, ZNF473, DYRK3, BORCS8-MEF2B, MIR320A, RRP1, RAB4B-EGLN2, PDHX, TIGD3, FAM221A, TTC21B, TYW5, BRMS1L, BCS1L,
WASF1, BANF1, ZNF233, MLH1, SRC, ANKZF1, HNRNPA3, TMEM216, BCOR, ARMC8, RAMAC, ZNF133, NCAPD3, UTP23, CASP2, THOC7, SERPINB1, CDH1, ACTR8, ZFP30, MDH1B, USP30, ZDHHC6, POMT2, FADS1,
TRIO, CBFB, JTB, STYXL1, USP3, PPIL1, H4C6, POC5, TMEM64, C4orf46, TMEM67, UTP4, PLIN3, SPAST, SCAMP1, DDX18, RTEL1, FBXO34, TMEM39A, SERPINA1, GALNT18, MIR3180-5, ADPGK, SEPSECS, SLC30A6,
SYNRG, APLF, ROPN1L, PRPF40B, WDTC1, USP49, ZNF512, TERF2IP, ZNF621, MKRN2, SYT7, RP9P, LACC1, HTATIP2, DNPH1, GINS3, MBD2, MEX3A, RPRD2, AMPD2, PMS2P4, RAD51, SMURF1, RHBDD1, INTS15,
MANBA, TBC1D9, CCDC124, ZNF221, PRR14, TMEM102, PEX19, CCNP, ZZZ3, RUSC1-AS1, SDHD, AIP, SMC6, ABI2, UBE3B, LRRFIP2, DLK2, MPPE1, TRMT10C, TEN1, PRELID2, FOXA1, COPS7A, SPATA24, MARCHF6,
RAD50, ZNF48, USP14, PEX11A, ZNF414, TTLL12, COTL1, ATXN3, UBE2Q2P1, FRMD6-AS1, KIF18B, FTL, DLAT, PSME1, ZNF543, ZNF225, TAF9, ZNF429, STX3, PTEN, PAPOLA, SP2, FRG1BP, GNL2, IL17RB,
SMARCD3, RIOX1, NBN, PSMD2, ORMDL1, RPL22, TSSC4, CHIC1, ANKRA2, UPF3A, DNAJA3, LINC00313, FNDC8, ASCL2, RPL30, XXYLT1, APEX2, C2CD5, UST, POLR3C, SWSAP1, TSNAXIP1, PIK3R1, ZNF611, BDP1,
HDAC6, ARL2-SNX15, C9orf72, VIRMA, NLE1, PPP1R37, ZNF670, KIF14, SNX10, SIK2, ZNF292, LIN52, RECQL4, MAGED1, VTA1, CEP44, RRAGA, COX6B1, OGFOD2, SAMD4B, ZNF675, ZNF197, ITGB1, MPG, LIPT2,
NT5C2, RNU4ATAC, SNORD18A, RWDD4, CCAR1, IL6R, MYLK-AS1, ALG1, LIN54, NSUN2, PYGB, PRMT1, NCAPD2, UBE2Z, GCC1, ERI2, FOSL2, PUS7L, GTPBP2, SLC39A1, SMS, TARS2, MIR22HG, TNFSF15, AP2B1,
PPP2R5E, CACNB3, ENTPD4, UXS1, LLPH, MEAK7, LIMCH1, RPS10-NUDT3, ATP5MC1, TUBG1, FAM168A, ZNF880, ZC3H3, MIR4638, DMAC2L, CNST, NME1-NME2, KAT6A, NCBP2, MAP2K3, KCNN2, FKBP3, LANCL1, TFAM, HSPA14,
KBTBD6, TIGD5, JOSD1, KRTCAP2, EME1, RTTN, RIDA, KCTD16, FRRS1, ZNF680, HSP90B1, NCOR1, GTF2F2, KCTD7, PXT1, WDR33, RABGGTB, MIR4449, HNRNPH2, TMEM101, DIMT1, PIH1D1, UBL5, C10orf88, TMEM165,
CCDC78, NDUFA7, GOLGB1, TLE5, ARL11, ARIH1, OVOL1, SP1, UMPS, FOXD2, MRTO4, ARMCX2, POP4, ADPRS, CC2D1B, DHX38, LIMK2, PHLDA1, NRAS, POLR2K, BMP2K, PSMD6, NAXE, GTF2H3, CEP192,
CYBA, HEBP2, RAD51B, ZKSCAN3, BMS1, LUC7L2, ZNF2, MYD88, FBXO45, NDUFB1, CEP152, ZUP1, TTC12, CRLS1, ISY1, TENT5C, GUSBP1, VASP, PTK7, ZFYVE16, DYNLL2, SLC39A8, ESCO1, MCAT, C2orf15,
SMURF2, UBXN4, STK38L, TIRAP, ANAPC4, YAP1, NFXL1, TRIM41, ALCAM, OPRL1, WWOX, SEH1L, ZNF641, CHRAC1, ALOX12P2, CNTLN, RBM18, RAB18, DNAAF5, CIRBP-AS1, JADE1, PPP1R3D, PHC3, LOC145783, TRMT2B,
MOB2, CLDN7, CATSPERE, CTU1, SOCS4, RNPEP, WDR77, TMEM223, ZNF845, VHL, TRAPPC13, CPS1, FASTKD1, CA4, FANCI, ZRANB2, CYB5D1, CAD, GALNS, TELO2, PKP3, DHRS4L1, COMMD9, PCDHA13, ETAA1,
TMEM50B, PPP1R35, RPL23, TRIM35, CHM, TRAPPC6A, NSL1, TACC3, SNAPC4, NEAT1, CYLD, CDC42SE2, LDAF1, DNAJC22, EBAG9, IDE, TESK1, AFF4, ZNF263, ZNF350, AREL1, VMA22, DHODH, SNORD15A, ILK,
LOC100130417, TRAF2, PHYKPL, SMARCC2, USP22, IRF9, ZNF484, INPP5E, CDC16, EHMT1, PIN4, NXF1, FBXO38, FBXL14, RHOG, SENP3-EIF4A1, UBA6, RNF121, EAF2, CUTC, SPACA5, ZNF114, VPS25, NRCAM, DVL3,
CYB561D1, SMAD4, SRP19, TMEM121, RBM17, RALGAPA2, ARNT, PPP6R1, RAB32, FHOD1, BIRC5, DYNC2I2, PLEKHA1, GSTO2, PTER, IFT122, STN1, XAB2, CTTNBP2NL, EGLN2, LEMD2, PGBD2, RASEF, PFN2, TIAL1,
INO80, SIRAL2, GON4L, CENPC, MDN1, IFT46, TMEM120A, ITGB5, TUBA1C, CCDC25, COMMD4, POGLUT1, ACBD3, OFD1, SNHG15, NXPE3, NTAQ1, ATAD2B, NAV1, DDAH2, IRX5, KTI12, TMEM222, KLHL36, SENP3,
PBX3, FASTKD5, SLC22A4, SCFD1, TMEM127, NCOA5, CREBZF, ANKRD12, PPIL6, IDH1, LOC100505715, SLC48A1, NME7, NEK8, TSPAN17, TRIM28, GBA1LP, WBP4, SCAMP4, PARP2, SS18L1, ZDHHC13, LMF2, CLN3, NIPAL3,
RBM27, MAPK14, ATF4, ZNF789, SLC35H1, DNAI4, HPSE, B3GNT2, CNBP, DUSP23, NCOA6, HMGXB4, RHOA, NBEAL2, MKS1, INF2, CYB561, SLC4A2, FTO, TMEM191A, TMEM105, NCAPH, CENPT, ZNF664-RFLNA, NCAPG2,
WASHC3, HDAC8, CHFR, AURKA, POLR1E, SUDS3, EXO1, HSPA13, LRRC46, ACOX1, LOC100132356, TWF1, RETREG2, SALL4, ZNF749, MIPEP, MIR4515, PI4K2B, DUSP12, RPP38, ZNF7, EFHC1, CZIB, SPINT1, GNRHR2,
DNAJC9, SNORD36B, COPG2, SMIM20, NDST2, RNF123, PPP1R12C, ZNF580, GPX8, PPP1R12A, COX10, SNF8, CMC1, YJU2B, SLC33A1, OCLN, LLGL2, ZNF664, BCL2L13, NFE2L1, ATG13, TTC14, COQ6, CEP290, CRKL,
CYP4V2, TMED1, ERVMER34-1, NOSIP, EEF1G, HIGD2B, NKIRAS2, RPS6KA3, CEP89, PPP4R1L, MOB4, TATDN1, NRM, HIRA, PPP1CA, PRPF19, FDPS, LCLAT1, GNPTG, RPS5, SCYL3, DEK, KCTD18, CTDP1, FAM218A,
RBM34, SEC24A, SUV39H2, CFAP57, SENP1, FASTKD4, ENTREP3, SMIM26, H2BC12, ANKRD54, MTIF3, FAM234A, HDGFL2, DDA1, FBXO25, BCAR1, SMYD5, RUVBL1, RFC2, PSMD13, GSTO1, ZNHIT6, LRIG2, C5AR2, FNBP4,
OTUD5, XKR7, EXOC3-AS1, ATXN1, TAF13, IQCK, TSKU, INO80B-WBP1, PLK4, TENT4A, TXNL4A, EIF1B, MIR4761, MTHFD1L, SLC25A32, MIR3656, IGFLR1, EIF4E2, ZNF830, RAB27B, KCTD13, CUL3, OPA3, MIR200C, SRBD1,
GALC, NUDT18, IKBKB, TFB2M, EIF3B, MIR141, SCARNA2, TTLL1, ATP23, ZBTB24, UBE2J1, GBA2, LOC100506844, AHNAK, ZBTB45, ATOSB, PAFAH2, SPATA2, MZT2B, MTX3, NES, ODAD3, MIR4734, CDK7, RING1,
ADAMTSL5, PRKAG1, TERC, C22orf39, ERC1, RELL1, TNFRSF6B, REEP5, ZNF628, CCDC174, PABPC1L, CSNK1G3, BRD9, CHST11, ANKRD19P, SHISA5, HIBADH, CHSY1, STYX, UBE2W, DLX1, GARS1, PCDHGB5, TDG, ZNF324B,
STARD10, MYL6B, EPN3, CLDN4, SLC6A6, NACC1, CNOT8, MIR191, SNAPIN, MCM10, SEPTIN8, KEAP1, POLDIP3, MEST, ICAM1, KLHL11, MBD5, CD164, PAFAH1B1, BPGM, CDPF1, IRF7, MDK, HSD17B12, LETMD1,
IFTAP, YWHAE, DRC7, ACAD8, EPB41L4A-AS1, AKAP9, SPATA6, HSD11B1L, LOC283922, FAM76A, SSR4, AGFG1, CYP4F11, TONSL, EBNA1BP2, PTMA, PREPL, PDAP1, SNORD58B, CHD1L, RNF115, RHEB, ARL2BP, EMC3, CLDN3,
FAM120C, MED4, BTF3, ZNF20, ANKRD40CL, ARPC1B, CCDC163, KPNA2, OPA1, PPP1R13B, RTBDN, FBXO46, CDK5RAP3, ANKIB1, TRIP4, LIG1, HUS1, RANBP1, AMDHD2, RBM7, POLG2, TMEM187, NCCRP1, MRPS18A, MRPL17,
ZNF630, KIAA2013, H3-3A, SMIM29, LOC100287944, YEATS2, NANS, UBE2D2, CARHSP1, TSLIG3B, XPO7, TMEM126A, PSTK, CNOT7, TAX1BP1, SLC35B1, CAPN13, DCXR, NOP16, MED30, CPSF7, TBC1D13, NDUFA10, MIPOL1, ZNF579,
RTEL1-TNFRSF6B, ZNF708, CRACR2A, HNRNPA2B1, ATG9A, VPS33B, UQCC1, YKT6, MSX2, BMPR2, NAT9, EXD2, MAPKAP1, SLC6A9, IGSF3, THAP1, STPG2, FAM114A2, TTK, ARL14EP, UBE2R2, TNIP2, BTG1, PCNP, ACSF3,
BSDC1, PIGT, CCDC175, PPP3CC, POT1, ASF1B, LMTK3, ZNF846, ZNF417, ZNF839, STOM, CIPC, TM2D2, MAP7, RPS16, RNF167, BTBD10, DNAJC7, HES6, RPL23A, AIMP2, CHMP4C, ZNF551, RAB5IF, RSPRY1,
RNF31, TTC8, EXOC3, PPP4R2, DOLK, OSCAR, TSLIG2, NUTF2, TPP2, OPHN1, MORN2, GATB, SLC35E2A, UBE2J2, OAZ3, MICAL1, LOC63930, CLINT1, ZCCHC2, RFC5, ACOT4, DLG4, SNORD74, MRPL24, KIAA1586,
HERPUD2, PANK3, LDHA, ECI1, HMBS, TMEM18, CSNK1E, ALKBH3, PSMB3, ATP5F1C, S100A6, NUS1, EIF5, M6PR, ZNF786, HNRNPAB, SPC24, AGAP3, PILRB, AP1M1, INKA2, SF3B3, HOTAIRM1, MED28, MSRA,
FBXL8, NOP2, CCNK, NPHP4, CDC42SE1, ARSD, CARD8, AQP11, GLB1, SLC22A15, CTDSP1, SEC22A, DCAF17, FKBP1A, UEVLD, PRR19, FBXL4, TNFRSF10A-DT, S100A1, CAPN7, RNF8, ABHD12, MRPL53, UCKL1, GGA1,
TFG, UQCC3, WDR89, SNAPC3, NECTIN1, PSMG3, OSGIN2, FYN, PDSS2, SCRIB, POLR2J4, PML, PIAS1, PEX2, MRPL21, EPCIP-AS1, BOLA1, TEC, GLS, CSTF1, ATP1A1, SRCAP, CEP135, MIR27A, RPL17-C18orf32,
TCAF1, OST4, MAP3K14, BCAS2, TIMM10, HPN, CDKN2D, DHX15, TRIM46, IGSF9B, ASXL1, GPBP1L1, TSEN54, ATP5F1E, FMC1, FAM110C, EDEM3, ADK, TMEM267, HOXA11, IKZF2, NOC4L, TMEM234, TRIM23, LOC100506207,
PABIR2, SPCS1, C14orf132, SLC43A2, ZNF563, VPS33A, MEGF8, LOC100499489, PIP4K2B, LYPLAL1, ENKUR, SCAMP3, USP11, IFIT5, RPS27L, JMJD7, ERCC6, SNORD110, ZNF141, RTCA, FMO4, BCL2L1, PIGY, CDKN3, SLC16A14,
CCDC22, ZNF740, TMED3, CST6, CRIP2, ABCF3, DCAF1, VTI1B, LRTOMT, ARHGAP10, MRPS23, MIIP, CIB2, ATP2C2, CCNH, PTAR1, BORCS7, CMTR1, ZNF490, SWAP70, LSM10, FCHSD1, SARNP, HPS6, KIF16B,
WDR83OS, TLN1, TP53BP2, GCLM, RAN, INAVA, POM121C, GTF3C5, DESI2, STAMBP, COX8A, TBPL1, MIR4669, RAD51AP1, XRRA1, ZNF793, SEPHS2, TIMCC, FZD8, TRAPPC2L, CLPTM1L, MYO15B, TSLIG3A, CREBL2, GTF2F1,
ASCC1, UBXN7, ELAC2, ELP2, MBTPS1, MGST3, EP400, PNPLA2, ZNF317, MIR3928, ANGEL2, CAMSAP2, CUL4A, GPATCH2, EYA3, KRABD4, DENND3, GOSR2, AMZ2P1, MRNIP, MRPL40, KDM5B, UBA52, ATG4C, HOOK3,
MCM7, ATG16L1, RNF25, TMEM253, HGS, IRAK4, NBAS, LEMD3, C1orf52, FIZ1, C19orf48P, XRCC5, SPPL3, GRSF1, NOP10, NUDCD3, HINT3, TMA16, FKBP15, PSMA7, ZBTB43, ARPP19, ARHGAP1, EIF4H, PDPK1,
TM2D1, SOX4, HSF1, CIRSR, ATP5F1B, SEC23IP, ISG20, MCCC1, PSMA2, CCNC, CEP63, EMC8, SDF2L1, ZNF613, RTKN, BZW2, AIFM1, PCDH12, IGFBP4, SLC25A27, PTCD1, ZBTB42, MYORG, RGS19, FAM111A,
CMC2, GALNT7, MEAF6, FOXA3, SNORD12B, NFATC2IP, NME6, CENPP, AP4S1, ATF1, WIPI2, TBC1D22A, MIR658, HPS5, ERBB2, COX7C, LTV1, RNASE4, C8orf33, ZNF460, TAF1, RASA1, FAM227B, TNFRSF10A, SNORA17A,
GPATCH4, VAMP3, P2RY1, PDCD11, TRIM52, TMEM192, DNAJC25, NOP14-AS1, PEX5, L1CAM, BRF1, ARIH2OS, GMPPB, DNAJC13, SYK, FBXO16, KLHDC10, WWC1, LRRC45, ACAP3, POLI, ADCK5, LARP7, NDUFA12, NADSYN1,
SH2B1, LOC100270804, SURF2, PIGU, DPAGT1, PRDM4, NTHL1, DDB2, SMG6, RMP64, BUB3, PLXNB1, CCT4, B3GALT4, SNORD58A, NUP58, RWDD2B, HENMT1, SRD5A3, RAD23A, ZBTB7B, WDR59, PIGV, KDM6A, SEPTIN9,
C17orf100, ZNF169, COG3, CRYZL1, LSM3, ORAI1, ACIN1, METTL23, ECD, BBIP1, KAT2B, GPS1, ASAP1, QARS, ALKBH7, SLC25A29, CEP131, SLC30A1, PSMB10, POLR2E, SEZ6L2, HLA-E, KANSL3, RABEP2, LOC100507250,
CERT1, VTI1A, DPH2, FAM53B, ACO2, CREBRF, ZNF480, GIPC1, SLC31A2, TRMT10B, AK2, XKR8, F11R, LAP3, TPD52L1, MICALL2, ZNF780A, ARHGAP27P1, LRP12, FDX2, STK10, PHF8, ATP13A1, HNRNPH3, POLE3,
RPL27, SDF2, RPA2, COMTD1, KDM5C, DCTN3, STOML2, BPNT2, TCN2, ANLN, DIS3L2, SUMF2, DTX4, KLHDC9, GABPB2, CLEC16A, CLK2, RPL37, DNAJC8, DDX59, MIR4482, FAM117B, MON1B, DHFR2, ZG16B,
PMPCB, SPIN1, CEBPB, ZNF681, LMAN2, KIAA0753, CARMIL1, ZNF223, FAM20B, NINL, PCNX1, GCLC, ZNF497, AIMP1, MIR4526, FAM86C1P, DCTN1, TGFB3, HPS1, PAQR8, FHIT, KIF3C, MIR23A, POP5, BIRC6,
TRMT10A, LAMP2, UQCC6, NEK7, CHMP2B, ATG10, MED9, TIMM13, MDH2, SPSB2, TMEM144, CENPU, RPP25L, NDUFAF5, LIG4, ERBIN, SGF29, GTF3C3, DNAJC25-GNG10, LINC00467, ACTL10, POLR2H, PYCR2, CAMTA1, MBD4,
TRMT13, C1orf122, PADI3, MOSPD3, SNX29, GOLPH3, BARHL1, SECISBP2, FIS1, TRMT61A, MIR4492, CTNNBL1, UBR4, APPBP2, INTS12, RPS28, RPS9, TMCO6, PTPN3, SPINT2, COPE, NIT2, POC1A, ALYREF, RPL36AL,
EIF5A, DRAM2, FNBP1L, LIN37, DEPDC1B, ENTPD8, TBX3, DZANK1, WSB1, GALK2, TSC22D4, SAMD10, UBL3, ANXA2R, SMARCC1, TBC1D9B, ASB7, MST1, ADARB1, DNAL1, ANKRD28, HSPE1, PRRT3, PIGW, FBXL15
